Organism: Mus musculus
Source: Alliance of Genome Resources curated wild-type expression
Aspect: anatomical structure
Further genes annotated only to more specific terms: 370

Genes expressed here (3):
- Aldh1a1 (aldehyde dehydrogenase family 1, subfamily A1): (TS23, RNA in situ) PMID:18393306
- Aldh1a3 (aldehyde dehydrogenase family 1, subfamily A3): (TS23, RNA in situ) PMID:18393306; (TS28, RNA in situ) PMID:11744377
- Fgfr2 (fibroblast growth factor receptor 2): (TS24, RNA in situ) PMID:7655084; (TS22, RNA in situ) PMID:7655084

Structure: male reproductive system epithelium
Identifier: EMAPA:35963
Parent terms: is a reproductive system epithelium; part of male reproductive system
Child terms with annotated genes: coelomic epithelium of testis (79); genital tubercle skin of male (5); epithelium of nephric duct of male (41); epithelium of degenerating rest of paramesonephric duct of male (5); skin of distal genital tubercle of male (12); skin of male preputial swelling (37); skin of glans of male genital tubercle (22); epithelium of ductus deferens (23); epithelium of epididymis (33); coelomic epithelium of male mesonephros (15); epithelium of phallic urethra of male (97); scrotal swelling skin (15); scrotal fold skin (2); male prepuce skin (1); surface epithelium of testis (2); skin of proximal genital tubercle of male (11); epithelium of paramesonephric duct of male (12); penis epithelium (6); prostate epithelium (112); seminiferous tubule epithelium (37)
